# POU2F2 (POU class 2 homeobox 2)

Organism: Homo sapiens
Source: ChEA3, GTEx co-expression library
Content: the 300 genes whose expression follows the factor's most closely across GTEx samples

Co-expressed genes (300):
ZC3H12D, MAP4K1, WDFY4, BTK, TMEM156, SP140, LINC01215, DOCK2, SIT1, SLAMF6, RHOH, PLCG2, SASH3, PTPN6, NAPSB, CD79A, STAP1, CD27, NUP210, CD180, TNFRSF13C, SCIMP, FCMR, LPXN, CNR2,
TLR10, APOBEC3G, APOBEC3D, MYO1G, LY86, IRF5, P2RY10, LINC00426, GRAP, CERKL, CCR6, CD37, HLA-DOB, PIK3CD, CD48, P2RY8, PAX5, SPN, PNOC, CD52, IKZF3, ADGRG5, IRF8, NFKBIE, LILRB1,
IL21R, STK4, PSMB9, PIM2, CARD11, CORO1A, ITGB7, ITGA4, CD79B, FCRL5, SPIB, CLEC17A, POU2AF1, FCRLA, CLEC2D, NLRC3, CSK, SLAMF7, TRAF3IP3, NRROS, TSPOAP1-AS1, BATF, NCKAP1L, PTPRCAP, GNGT2,
PTPN22, HSH2D, IRAG2, CCR7, RINL, PLEK, TMC8, LINC01480, CD86, LIMD2, RAC2, MOB3A, SEPTIN6, TCL1A, HVCN1, ARHGAP30, APOBEC3F, TLR7, ACAP1, INPP5D, LAX1, CXCR3, TNFRSF13B, LAT2, ARID3A,
BTLA, LINC00996, MAP4K2, GPR55, DENND1C, BLK, TNF, IL16, MS4A1, SIDT1, APOBEC3H, RASAL3, GRB2, IL2RG, CD19, RNASET2, SAILR, LMNB1, IKZF1, STK10, PTPN7, FERMT3, GPR132, TASL, GPR174,
PARP15, LYN, DOCK8, PDE6G, AIM2, CLECL1, HLA-DOA, OAS2, PSMB10, CD53, ABI3, PIK3AP1, IL12RB1, SEMA7A, TTC24, RUBCNL, VHL, PARVG, SNX20, SP110, CD84, CXCR5, LCK, EAF2, SLAMF1,
MCM5, FAM30A, ZNF101, SKAP1, RUNX3, SLFN12L, NIN, TNFRSF8, IL27RA, MICB, GRK2, LINC01800, MFNG, NCF1, CRLF3, ANKRD44, LINC00528, TMSB4X, TBC1D10C, CCDC88B, PRAMENP, ARHGAP45, ISG20, IL24, UNC119,
MIR5195, GVINP1, SNX11, TMC6, ITGAL, RUFY4, LAPTM5, BCAS4, IFNAR2, PATL2, HCP5, CD22, IRF4, VOPP1, CYTH1, SYK, ARHGAP4, TMEM131L, NLRC5, LTB, HLA-DPB2, FCER2, LINC00926, ANKLE1, ANP32A,
HLA-DQA1, CDC42SE2, ITGB2-AS1, ADAR, TRIM22, NIBAN3, TLR6, SCLT1, MYBL2, VAV1, TNFAIP8, MCOLN2, LINC00877, NCF1C, RFX5, CD226, BFSP2, EBI3, LY75, TNFRSF17, LY9, SH3KBP1, CARMIL2, UCP2, TYK2,
CD70, TCF7, GPR65, RHOF, WIPF1, CORO7, TAP1, KLHDC7B, ST8SIA4, MX2, UBE2J1, AKNA, BAX, HLA-F, LTA, MIXL1, CD80, SIPA1, COTL1, KLHL6, IL2RB, PSMB8-AS1, FGD2, TSPAN33, SCARNA9,
IRF7, KCNA3, SEPTIN1, LINC01934, ZNF296, PIK3R5, RCSD1, PSMB8, TNFSF9, PTK2B, CIITA, RRM2, APOBEC3C, EED, CEPT1, MEF2B, SOWAHD, CD300A, BLNK, HLA-DRA, PDCD1, DEF6, EML2-AS1, TRAF1, ARPC1B,
MSL3, CD74, GRK6, MIR155HG, CARD9, BORA, CYBC1, DUSP2, CXorf38, MCM2, CYBA, HLA-DMB, ATAD5, GMIP, ENTPD1, MOB1A, SLC2A6, UNC93B1, KBTBD8, JAK3, RUMY2, DCP2, TNFRSF9, CD1C, ZNF490
